PFKFB3 (Homo sapiens): relations recorded in curated interaction databases

PFKFB3 interacts with ARNT (BioGRID) [PMID 25974097]; ARRB1 (IntAct/BioGRID) [PMID 17620599]; ARRB2 (IntAct/BioGRID) [PMID 17620599]; ASB12 (BioGRID) [PMID 24337577]; BAG5 (IntAct/BioGRID) [PMID 30833792]; CBFA2T3 (BioGRID) [PMID 25974097]; CEP135 (IntAct) [PMID 35709258]; CIC (BioGRID) [PMID 29844126]; CLUH (IntAct/BioGRID) [PMID 28514442, 33961781]; CTBP1 (IntAct) [PMID 31041561]; CUL2 (IntAct/BioGRID) [PMID 17353931]; CYLD (BioGRID) [PMID 27591049]; DCAF7 (IntAct) [PMID 35016035]; DNAJC7 (IntAct/BioGRID) [PMID 30833792]; EGFR (IntAct/BioGRID) [PMID 24797263, 31980649]; EIF4A3 (BioGRID) [PMID 23084401]; ELAVL1 (BioGRID) [PMID 19322201]; ESR1 (BioGRID) [PMID 33731348]; FGFR1 (IntAct/BioGRID) [PMID 31980649]; FGFR3 (IntAct) [PMID 34591642]; FZR1 (BioGRID) [PMID 33306668]; GCK (BioGRID) [PMID 22028181]; H3C1 (BioGRID) [PMID 26527279]; H3C10 (BioGRID) [PMID 26527279]; H3C11 (BioGRID) [PMID 26527279].
PFKFB3 interacts with H3C12 (BioGRID) [PMID 26527279]; H3C2 (BioGRID) [PMID 26527279]; H3C3 (BioGRID) [PMID 26527279]; H3C4 (BioGRID) [PMID 26527279]; H3C6 (BioGRID) [PMID 26527279]; H3C7 (BioGRID) [PMID 26527279]; H3C8 (BioGRID) [PMID 26527279]; HIF1A (BioGRID) [PMID 25974097]; HIRA (BioGRID) [PMID 27217568]; HNRNPH1 (BioGRID) [PMID 26760575]; HSPA8 (BioGRID) [PMID 32687490]; LATS1 (BioGRID) [PMID 35941108]; LRRTM1 (BioGRID) [PMID 33961781]; LTN1 (BioGRID) [PMID 29540532]; MAGOH (BioGRID) [PMID 23084401]; MAPT (IntAct) [PMID 35063084]; MAX (BIND) [PMID 12808131]; NEK4 (IntAct/BioGRID) [PMID 25798074]; NUPR1 (BioGRID) [PMID 32780723]; PAGE4 (BioGRID) [PMID 32698014]; PEBP1 (IntAct/BioGRID) [PMID 31980649]; PES1 (IntAct/BioGRID) [PMID 28514442, 33961781]; PFKFB1 (IntAct/BioGRID) [PMID 32296183]; PFKFB2 (IntAct/BioGRID) [PMID 28514442, 33961781]; PFKFB4 (IntAct/BioGRID) [PMID 28514442, 33961781, 36115843].
PFKFB3 interacts with PRKN (BioGRID) [PMID 35256949]; PRMT1 (BioGRID) [PMID 34728620]; PTPRR (IntAct/BioGRID) [PMID 31980649]; RALBP1 (IntAct/BioGRID) [PMID 31980649]; RPS27A (DIP) [PMID 20921411]; SH3KBP1 (IntAct/BioGRID) [PMID 31980649]; SNX27 (BioGRID) [PMID 34315543]; TRIM11 (BioGRID) [PMID 34767673]; TRIM25 (BioGRID) [PMID 29117863]; TXNIP (BioGRID) [PMID 31669268]; UBA52 (DIP) [PMID 20921411]; UBB (DIP) [PMID 20921411]; UBC (IntAct/DIP) [PMID 20921411]; UBE2M (BioGRID) [PMID 28581483]; UBQLN2 (BioGRID) [PMID 30442662]; UFL1 (BioGRID) [PMID 32807901]; VIRMA (BioGRID) [PMID 29507755]; WAPL (BioGRID) [PMID 31010829]; YWHAB (IntAct/BioGRID) [PMID 28514442, 33961781]; YWHAG (IntAct/BioGRID) [PMID 28514442, 33961781]; YWHAH (IntAct/BioGRID) [PMID 28514442, 33961781]; YWHAQ (IntAct/BioGRID) [PMID 28514442, 33961781]; YWHAZ (IntAct/BioGRID) [PMID 28514442, 33961781]; ZRANB1 (BioGRID) [PMID 35944360].